GO term: TRAPPIII protein complex
Species: Dictyostelium discoideum
Database: Gene Ontology annotations
Description: A complex that functions in anterograde transport at the Golgi and also regulates autophagy. In yeast it includes at least the following subunits: Bet3 (as homodimer), Bet5, Trs20, Trs23, Trs31, Trs33, Trs85. TRAPPIII may include further, as yet undescribed, proteins.
Identifier: GO:1990072
Parent terms: is a TRAPP complex; part of Golgi apparatus
Aspect: cellular component
Evidence codes: IBA biological aspect of ancestor

Genes annotated directly: part of, IBA (5):
DDB_G0278643 DDB_G0273467 DDB_G0292682 DDB_G0269062 DDB_G0273579
